Relations of Homo sapiens ZSCAN12 in MSigDB transcription factor motif sets, through Pathway Commons

ZSCAN12 has its expression controlled by ELK1; LEF1.